Organism: Danio rerio
Source: FishEnrichr library GO Biological Process 2018
Set type: genes annotated to a Gene Ontology biological process

Genes (11):
- arpc5b (actin related protein 2/3 complex, subunit 5B)
- arpc5a (actin related protein 2/3 complex, subunit 5A)
- arpc2 (actin related protein 2/3 complex, subunit 2)
- arpc3 (actin related protein 2/3 complex, subunit 3)
- arpc1a (actin related protein 2/3 complex, subunit 1A)
- washc1 (WASH complex subunit 1)
- arpc5la (actin related protein 2/3 complex subunit 5 like a)
- arpc5lb (actin related protein 2/3 complex subunit 5 like b)
- arpc1b (actin related protein 2/3 complex, subunit 1B)
- jmy (junction mediating and regulatory protein, p53 cofactor)
- zgc:86896 (zgc:86896)

Gene list: Arp2/3 complex-mediated actin nucleation (GO:0034314)
